hyperosmotic stress resistance: normal (calcium dichloride)
Saccharomyces cerevisiae S288C, Saccharomyces Genome Database phenotype annotations

Parent terms: is a hyperosmotic stress resistance: normal

Genes whose perturbation gives this phenotype (1):
- INP52 (phosphatidylinositol-3-/phosphoinositide 5-phosphatase INP52): null, classical genetics PMID:9438131
